Organism: Homo sapiens
Source: Enrichr library Rare Diseases GeneRIF ARCHS4 Predictions
Set type: genes associated with a disease
Resource: https://www.ncbi.nlm.nih.gov/gene/about-generif

Genes (200):
ABCA2, ABR, ACAP3, ADAM11, ADGRB2, ADORA1, AGAP2, AGAP3, AIFM3, AK5, APLP1, AQP4, ARHGEF11, ARHGEF25, ARHGEF4, ARL8A, ASPNAT, ATP1A2, ATP1A3, ATP2B2, ATP2B3, ATP6V0A1, B3GAT1, BCL2L2, BRSK1,
BSN, CA11, CABP1, CADM3, CALM1, CALM3, CAMK2A, CAMK2B, CAMKK2, CAMTA2, CARNS1, CASKIN1, CCK, CEND1, CHD5, CHMP4B, CHN1, CHRM1, CLIP2, CLIP3, CLSTN3, CNP, CNTNAP1, CPLX1, CPLX2,
CPNE6, CTIF, CTSF, DAAM2, DAGLA, DBNDD2, DDN, DIRAS1, DIRAS2, DLG4, DNAJB2, DNAJC6, DNM1, EPB41L1, EPB41L3, FAIM2, FAM163B, FAM168A, FBXL16, FGF1, GABARAPL1, GABBR1, GABRA1, GABRD, GAS7,
GDI1, GNAO1, GPRC5B, GRIN1, GRINA, HCN2, HPCA, HPCAL4, IDS, IGSF8, ITPK1, KCNA2, KCNC1, KCNH3, KCNJ10, KCNJ4, KCNJ9, KCNQ2, KCNS1, KCNT1, KIAA0513, KIF1A, KIF5A, KNDC1, LGI3,
LMTK1, LMTK3, LYNX1, MAG, MAP1A, MAP3K10, MAPK8IP1, MAPK8IP2, MAPRE3, MBP, MRAS, MTSS2, MTURN, NACC2, NAPB, NCDN, NCS1, NDRG2, NDRG4, NGEF, NPTXR, NRGN, NRXN2, OLFM1, PACSIN1,
PAQR6, PDZD4, PFKFB3, PHF24, PHYHIP, PIP5K1C, PLEKHB1, PLEKHM2, PNMA8B, PPP2R2C, PPP2R5B, PPP3R1, PRKAR1B, PRNP, PSD, PTGDS, QDPR, RAB3A, RAB6B, RALGDS, RAP1GAP, RAPGEF4, RASGRF1, RIMS3, RP5-1187M17.10,
RPH3A, RUNDC3A, SCAMP5, SCN1B, SCN2B, SEPTIN4, SEPTIN5, SIRPA, SLC12A5, SLC17A7, SLC1A2, SLC22A17, SLC25A23, SLC6A17, SLC6A7, SLC8A2, SNAP25, SNAP91, SNCB, SNPH, SPRYD3, SPTBN4, STX1A, STX1B, STXBP1,
SULT4A1, SV2B, SYN1, SYN2, SYNGR1, SYP, TEF, THRA, TMEM151A, TMEM151B, TMEM235, TMEM59L, TOLLIP, TOM1, TOM1L2, TP53INP2, TPPP, TTYH2, TUBB4A, VAMP2, VSNL1, WBP2, YWHAG, YWHAH, ZBTB47

Gene set: Multiple system atrophy
